Organism: Mus musculus
Source: miEAA, GO Annotations indirect mature

microRNAs (1):
- mmu-miR-1a-3p

microRNA set: positive regulation of histamine secretion by mast cell (GO:1903595)
